EML5 (Homo sapiens): relations recorded in curated interaction databases

EML5 interacts with BTRC (IntAct/BioGRID) [PMID 28514442, 33961781]; CECR2 (BioGRID) [PMID 31753913]; CFAP161 (IntAct/BioGRID) [PMID 27173435]; CRYBA4 (IntAct/BioGRID) [PMID 28514442, 33961781]; DNAJA2 (BioGRID) [PMID 33961781]; DNAJC7 (IntAct/BioGRID) [PMID 28514442, 33961781]; DVL2 (BioGRID) [PMID 34299191]; FBXW11 (BioGRID) [PMID 25332235, 25515538]; H3-4 (IntAct/BioGRID) [PMID 30021884]; HNRNPD (IntAct/BioGRID) [PMID 30021884]; MST1R (IntAct/BioGRID) [PMID 35384245]; NTRK1 (BioGRID) [PMID 25921289]; PPP4R1L (BioGRID) [PMID 33961781]; RPL27A (IntAct/BioGRID) [PMID 30021884]; STT3B (IntAct/BioGRID) [PMID 30021884]; TTC9C (BioGRID) [PMID 33961781].